# striatum development

Organism: Bos taurus
Source: Gene Ontology annotations
Aspect: biological process
Evidence codes: IEA electronic annotation

The progression of the striatum over time from its initial formation until its mature state. The striatum is a region of the forebrain consisting of the caudate nucleus, putamen and fundus striati.

Genes annotated directly (1):
- CNTNAP2 (contactin associated protein 2): involved in, IEA

Further genes annotated to more specific terms (1):
INHBA

Identifier: GO:0021756
Synonyms: neostriatum development; striate nucleus development
Parent terms: is a animal gross anatomical part developmental process; part of subpallium development
Child terms with annotated genes: striatal medium spiny neuron differentiation (1)
